GO term: pyrimidine nucleotide biosynthetic process
Species: Drosophila melanogaster
Database: Gene Ontology annotations
Description: The chemical reactions and pathways resulting in the formation of a pyrimidine nucleotide, a compound consisting of nucleoside (a pyrimidine base linked to a deoxyribose or ribose sugar) esterified with a phosphate group at either the 3' or 5'-hydroxyl group of the sugar.
Identifier: GO:0006221
Synonyms: pyrimidine nucleotide anabolism; pyrimidine nucleotide biosynthesis; pyrimidine nucleotide formation; pyrimidine nucleotide synthesis
Parent terms: is a pyrimidine nucleotide metabolic process; is a nucleotide biosynthetic process; is a pyrimidine-containing compound biosynthetic process
Child terms with annotated genes: pyrimidine ribonucleotide biosynthetic process (15); pyrimidine deoxyribonucleotide biosynthetic process (4); pyrimidine nucleotide salvage (3)
Aspect: biological process
Evidence codes: IEA electronic annotation

Genes annotated directly (3):
- r-l (rudimentary-like): involved in, IEA
- Cmpk (Cytidine/uridine monophosphate kinase 1): involved in, IEA
- Ctps (CTP synthase): involved in, IEA

Further genes annotated to more specific terms (16):
- CG6951 (uncharacterized protein)
- awd (abnormal wing discs)
- CG3788 (uncharacterized protein)
- r (rudimentary)
- nmdyn-D7 (nmdyn-D7)
- l(2)k01209 (lethal (2) k01209)
- dnk (deoxyribonucleoside kinase)
- Ack (Activated Cdc42 kinase)
- CG5757 (uncharacterized protein)
- CG9541 (uncharacterized protein)
- dUTPase (Deoxyuridine triphosphatase)
- su(r) (suppressor of rudimentary)
- Ts (Thymidylate synthase)
- Uck (Uridine-cytidine kinase)
- nmdyn-D6 (nmdyn-D6)
- Dhod (Dihydroorotate dehydrogenase)
